Compound: PD179506
Species: Homo sapiens
Database: Probes & Drugs

Targets (4):
- CA2 (carbonic anhydrase 2): biochemical pActivity 7.1
- CA12 (carbonic anhydrase 12): biochemical pActivity 7.34
- CA1 (carbonic anhydrase 1): biochemical pActivity 5.38
- CA9 (carbonic anhydrase 9): biochemical pActivity 8.11
